Phenotype: resistance to chemicals: decreased (BAPTA)
Species: Saccharomyces cerevisiae S288C
Database: Saccharomyces Genome Database phenotype annotations
Parent terms: is a resistance to chemicals: decreased

Genes whose perturbation gives this phenotype (160):
- ABF2: null, systematic mutation set PMID:17314395
- AIF1: null, systematic mutation set PMID:17314395
- AIM21: null, systematic mutation set PMID:17314395
- AKR1 (palmitoyltransferase AKR1): null, systematic mutation set PMID:17314395
- ALE2: null, systematic mutation set PMID:17314395
- APT2: null, systematic mutation set PMID:17314395
- ARO2: null, systematic mutation set PMID:17314395
- ASI2: null, systematic mutation set PMID:17314395
- ASR1: null, systematic mutation set PMID:17314395
- ATG13: null, systematic mutation set PMID:17314395
- ATR1: null, systematic mutation set PMID:17314395
- AVT6: null, systematic mutation set PMID:17314395
- BAP2: null, systematic mutation set PMID:17314395
- BFA1: null, systematic mutation set PMID:17314395
- BIO5: null, systematic mutation set PMID:17314395
- BNA1: null, systematic mutation set PMID:17314395
- BRP1: null, systematic mutation set PMID:17314395
- CCZ1: null, systematic mutation set PMID:17314395
- CKB1: null, systematic mutation set PMID:17314395
- COG5: null, systematic mutation set PMID:17314395
- COQ4: null, systematic mutation set PMID:17314395
- CTK1: null, systematic mutation set PMID:17314395
- CTR1: null, systematic mutation set PMID:17314395
- CUE4: null, systematic mutation set PMID:17314395
- CWC27: null, systematic mutation set PMID:17314395
- DAL81: null, systematic mutation set PMID:17314395
- DBF20 (serine/threonine-protein kinase DBF20): null, systematic mutation set PMID:17314395
- DCG1: null, systematic mutation set PMID:17314395
- DCS1: null, systematic mutation set PMID:17314395
- DHH1: null, systematic mutation set PMID:17314395
- DLD2: null, systematic mutation set PMID:17314395
- DOM34: null, systematic mutation set PMID:17314395
- DOT5: null, systematic mutation set PMID:17314395
- DSF2: null, systematic mutation set PMID:17314395
- EMA19: null, systematic mutation set PMID:17314395
- EOS1: null, systematic mutation set PMID:17314395
- EXO5: null, systematic mutation set PMID:17314395
- FET3: null, systematic mutation set PMID:17314395
- GCN3: null, systematic mutation set PMID:17314395
- GDB1: null, systematic mutation set PMID:17314395
- GEP7: null, systematic mutation set PMID:17314395
- GET1: null, systematic mutation set PMID:17314395
- GLG2: null, systematic mutation set PMID:17314395
- GPH1: null, systematic mutation set PMID:17314395
- GRX5: null, systematic mutation set PMID:17314395
- HAL9: null, systematic mutation set PMID:17314395
- HDA3: null, systematic mutation set PMID:17314395
- HUL4: null, systematic mutation set PMID:17314395
- HUR1: null, systematic mutation set PMID:17314395
- ICE2: null, systematic mutation set PMID:17314395
- IME1: null, systematic mutation set PMID:17314395
- IOC3: null, systematic mutation set PMID:17314395
- IRE1: null, systematic mutation set PMID:17314395
- KCH1: null, systematic mutation set PMID:17314395
- KCS1: null, systematic mutation set PMID:17314395
- KRE6: null, systematic mutation set PMID:17314395
- LOC1: null, systematic mutation set PMID:17314395
- LTP1: null, systematic mutation set PMID:17314395
- MAD3: null, systematic mutation set PMID:17314395
- MGM1: null, systematic mutation set PMID:17314395
- MLC2: null, systematic mutation set PMID:17314395
- MLF3: null, systematic mutation set PMID:17314395
- MMS22: null, systematic mutation set PMID:17314395
- MPD2: null, systematic mutation set PMID:17314395
- MRP17 (mitochondrial 37S ribosomal protein bS6m MRP17): null, systematic mutation set PMID:17314395
- MRPL40 (mitochondrial 54S ribosomal protein uL24m MRPL40): null, systematic mutation set PMID:17314395
- MRPS16: null, systematic mutation set PMID:17314395
- MRS1: null, systematic mutation set PMID:17314395
- MSC1: null, systematic mutation set PMID:17314395
- NHP10: null, systematic mutation set PMID:17314395
- NHX1: null, systematic mutation set PMID:17314395
- NRP1: null, systematic mutation set PMID:17314395
- PCL9 (Pcl9p): null, systematic mutation set PMID:17314395
- PEX14: null, systematic mutation set PMID:17314395
- PEX17: null, systematic mutation set PMID:17314395
- PFS1: null, systematic mutation set PMID:17314395
- PHO84: null, systematic mutation set PMID:17314395
- PIM1: null, systematic mutation set PMID:17314395
- PKH1: null, systematic mutation set PMID:17314395
- PMR1: null, systematic mutation set PMID:17314395
- POL32: null, systematic mutation set PMID:17314395
- PPH21: null, systematic mutation set PMID:17314395
- PTC4: null, systematic mutation set PMID:17314395
- PTK2: null, systematic mutation set PMID:17314395
- RAD7: null, systematic mutation set PMID:17314395
- RHO5 (Rho family GTPase RHO5): null, systematic mutation set PMID:17314395
- ROX1: null, systematic mutation set PMID:17314395
- RPA12: null, systematic mutation set PMID:17314395
- RPL20B (60S ribosomal protein eL20 RPL20B): null, systematic mutation set PMID:17314395
- RPL23B: null, systematic mutation set PMID:17314395
- RPN4: null, systematic mutation set PMID:17314395
- RTT103: null, systematic mutation set PMID:17314395
- SAC1: null, systematic mutation set PMID:17314395
- SAM37: null, systematic mutation set PMID:17314395
- SCS3 (fatty acyl-CoA diphosphatase): null, systematic mutation set PMID:17314395
- SEC28: null, systematic mutation set PMID:17314395
- SFA1 (bifunctional alcohol dehydrogenase/S-(hydroxymethyl)glutathione dehydrogenase): null, systematic mutation set PMID:17314395
- SHE3: null, systematic mutation set PMID:17314395
- SHO1: null, systematic mutation set PMID:17314395
- SIT4: null, systematic mutation set PMID:17314395
- SKI3: null, systematic mutation set PMID:17314395
- SLA2: null, systematic mutation set PMID:17314395
- SLM4: null, systematic mutation set PMID:17314395
- SLX8 (SUMO-targeted ubiquitin ligase complex subunit SLX8): null, systematic mutation set PMID:17314395
- SNF8: null, systematic mutation set PMID:17314395
- SNI445: null, systematic mutation set PMID:17314395
- SPE3 (spermidine synthase): null, systematic mutation set PMID:17314395
- SQS1: null, systematic mutation set PMID:17314395
- SRL4: null, systematic mutation set PMID:17314395
- STP1: null, systematic mutation set PMID:17314395
- SWI5: null, systematic mutation set PMID:17314395
- TAT1: null, systematic mutation set PMID:17314395
- TDA4: null, systematic mutation set PMID:17314395
- TED1: null, systematic mutation set PMID:17314395
- THI22: null, systematic mutation set PMID:17314395
- THP3: null, systematic mutation set PMID:17314395
- THR4: null, systematic mutation set PMID:17314395
- TLG2: null, large-scale survey PMID:10407277
- TOM1 (E3 ubiquitin-protein ligase TOM1): null, systematic mutation set PMID:17314395
- TUB3: null, systematic mutation set PMID:17314395
- UFD2: null, systematic mutation set PMID:17314395
- VID22: null, systematic mutation set PMID:17314395
- VMA11: null, systematic mutation set PMID:17314395
- VMA2: null, systematic mutation set PMID:17314395
- VMA5: null, systematic mutation set PMID:17314395
- VPS45: null, systematic mutation set PMID:17314395
- VPS51: null, systematic mutation set PMID:17314395
- VPS52: null, systematic mutation set PMID:17314395
- VPS65: null, systematic mutation set PMID:17314395
- VTC4: null, systematic mutation set PMID:17314395
- XRN1: null, systematic mutation set PMID:17314395
- YBL053W: null, systematic mutation set PMID:17314395
- YBL062W: null, systematic mutation set PMID:17314395
- YCK3: null, systematic mutation set PMID:17314395
- YCR049C: null, systematic mutation set PMID:17314395
- YDJ1: null, systematic mutation set PMID:17314395
- YDL162C: null, systematic mutation set PMID:17314395
- YDL242W: null, systematic mutation set PMID:17314395
- YDR048C: null, systematic mutation set PMID:17314395
- YDR338C (uncharacterized protein): null, systematic mutation set PMID:17314395
- YER119C-A: null, systematic mutation set PMID:17314395
- YGL214W: null, systematic mutation set PMID:17314395
- YGR026W: null, systematic mutation set PMID:17314395
- YJL007C: null, systematic mutation set PMID:17314395
- YJL043W: null, systematic mutation set PMID:17314395
- YJL169W: null, systematic mutation set PMID:17314395
- YJR037W: null, systematic mutation set PMID:17314395
- YKL118W: null, systematic mutation set PMID:17314395
- YKR041W (uncharacterized protein): null, systematic mutation set PMID:17314395
- YLR428C: null, systematic mutation set PMID:17314395
- YML122C: null, systematic mutation set PMID:17314395
- YML131W: null, systematic mutation set PMID:17314395
- YNL179C: null, systematic mutation set PMID:17314395
- YOL162W: null, systematic mutation set PMID:17314395
- YOR302W: null, systematic mutation set PMID:17314395
- YOR379C: null, systematic mutation set PMID:17314395
- YPL077C: null, systematic mutation set PMID:17314395
- YPR071W: null, systematic mutation set PMID:17314395
- YPR076W: null, systematic mutation set PMID:17314395
- ZAP1: null, large-scale survey PMID:10407277; null, systematic mutation set PMID:17314395
